Right bundle branch block
Homo sapiens, DisGeNET, all sources

UMLS: C0085615
Class: Disease or Syndrome

Score 0.1 to 0.3 (35):
SCN5A, TRPM4, ATP6V1A, ATP6V1E1, CACNA1C, CACNA2D1, CACNB2, CALM2, GNAI2, GYG1, JUP, KCND3, KCNJ8, MYBPC3, MYH7, PKP2, PLEC, PPP1CB, PSMB8, SCN1B, SCN2B, SCN10A, SLMAP, DYSF, BANF1,
KCNE3, HCN4, ABCC9, AKAP9, GPD1L, KCNE5, RANGRF, POMT2, TNNI3K, SCN3B

Score below 0.1, mostly text-mined (4):
CALCR, CALR, SLC6A8, HAND1
